Transcription factor: GATAD2A (GATA zinc finger domain containing 2A) (part 2 of 4)
Species: Homo sapiens
Database: TFLink, small- and large-scale evidence

Targets, continued:
EEF1AKMT1, EEF1AKMT2, EEF1AKMT3, EEF1AKMT4, EEF1AKMT4-ECE2, EEF1B2, EEF1D, EEF1E1, EEF1E1-BLOC1S5, EEF1G, EEF2, EEF2K, EEF2KMT, EEFSEC, EEIG1, EEIG2, EEPD1, EFCAB10, EFCAB11, EFCAB12, EFCAB13, EFCAB14, EFCAB5, EFCAB6, EFCAB7,
EFCAB9, EFEMP1, EFEMP2, EFHB, EFHC1, EFHD1, EFHD2, EFL1, EFNA1, EFNA2, EFNA3, EFNA4, EFNA5, EFNB1, EFNB2, EFNB3, EFR3A, EFR3B, EFTUD2, EGF, EGFL7, EGFLAM, EGFR, EGLN2, EGLN3,
EGR1, EGR2, EGR3, EGR4, EHBP1, EHBP1L1, EHD1, EHD2, EHD3, EHD4, EHF, EHHADH, EHMT1, EHMT2, EI24, EID1, EID2, EID2B, EIF1, EIF1AD, EIF1AX, EIF1B, EIF2A, EIF2AK1, EIF2AK2,
EIF2AK4, EIF2B1, EIF2B2, EIF2B3, EIF2B4, EIF2B5, EIF2D, EIF2S1, EIF2S2, EIF2S3, EIF3A, EIF3B, EIF3D, EIF3E, EIF3F, EIF3G, EIF3H, EIF3I, EIF3J, EIF3K, EIF3L, EIF3M, EIF4A1, EIF4A2, EIF4A3,
EIF4B, EIF4E, EIF4E1B, EIF4E2, EIF4E3, EIF4EBP1, EIF4EBP2, EIF4EBP3, EIF4ENIF1, EIF4G1, EIF4G2, EIF4G3, EIF4H, EIF5, EIF5A, EIF5A2, EIF5B, EIF6, EIPR1, ELAC1, ELAC2, ELANE, ELAPOR1, ELAPOR2, ELAVL1,
ELAVL2, ELF1, ELF2, ELF3, ELF4, ELFN1, ELFN2, ELK1, ELK3, ELK4, ELL, ELL2, ELL3, ELMO1, ELMO2, ELMO3, ELMOD1, ELMOD2, ELMOD3, ELN, ELOA, ELOB, ELOC, ELOF1, ELOVL1,
ELOVL2, ELOVL4, ELOVL5, ELOVL6, ELOVL7, ELP1, ELP2, ELP3, ELP4, ELP5, ELP6, EMC1, EMC10, EMC2, EMC3, EMC4, EMC6, EMC7, EMC8, EMD, EME1, EME2, EMG1, EMID1, EMILIN2,
EML1, EML2, EML3, EML4, EML5, EML6, EMP1, EMP2, EMP3, EMSY, EMX1, EMX2, EN1, EN2, ENAH, ENAM, ENC1, ENDOG, ENDOU, ENDOV, ENGASE, ENHO, ENKD1, ENKUR, ENO1,
ENO2, ENO3, ENO4, ENOSF1, ENOX1, ENOX2, ENPP1, ENPP2, ENPP3, ENPP4, ENPP5, ENPP7, ENSA, ENTPD2, ENTPD3, ENTPD4, ENTPD5, ENTPD6, ENTPD7, ENTPD8, ENTR1, ENTREP1, ENTREP2, ENTREP3, ENY2,
EOGT, EOLA1, EOLA2, EOMES, EP300, EP400, EP400P1, EPAS1, EPB41, EPB41L1, EPB41L2, EPB41L3, EPB41L4A, EPB41L4B, EPB41L5, EPB42, EPC1, EPC2, EPCAM, EPDR1, EPG5, EPGN, EPHA1, EPHA10, EPHA2,
EPHA3, EPHA4, EPHA5, EPHA7, EPHB1, EPHB3, EPHB4, EPHB6, EPHX1, EPHX2, EPHX3, EPHX4, EPM2A, EPN1, EPN2, EPN3, EPO, EPOR, EPPK1, EPRS1, EPS15, EPS15L1, EPS8, EPS8L1, EPS8L2,
EPS8L3, ERAL1, ERAP1, ERAP2, ERBB2, ERBB3, ERBIN, ERC1, ERC2, ERCC1, ERCC2, ERCC3, ERCC4, ERCC5, ERCC6, ERCC6L, ERCC6L2, ERCC8, ERF, ERFE, ERG, ERG28, ERGIC1, ERGIC2, ERGIC3,
ERH, ERI1, ERI2, ERI3, ERICH1, ERICH4, ERICH5, ERICH6, ERLEC1, ERLIN1, ERLIN2, ERLN, ERMAP, ERMARD, ERMN, ERMP1, ERN1, ERO1A, ERO1B, ERP27, ERP29, ERP44, ERV3-1, ERVK3-1, ERVMER34-1,
ERVV-1, ERVW-1, ESAM, ESCO1, ESCO2, ESD, ESF1, ESM1, ESPL1, ESPN, ESPNL, ESR2, ESRP1, ESRP2, ESRRA, ESRRB, ESRRG, ESS2, ESYT1, ESYT2, ESYT3, ETAA1, ETF1, ETFA, ETFB,
ETFBKMT, ETFDH, ETFRF1, ETHE1, ETNK1, ETNK2, ETNPPL, ETS1, ETS2, ETV1, ETV2, ETV3, ETV4, ETV5, ETV6, ETV7, EVA1A, EVA1B, EVA1C, EVC, EVI5, EVI5L, EVL, EVPL, EVX1,
EWSR1, EXD1, EXD2, EXD3, EXO1, EXO5, EXOC1, EXOC2, EXOC3, EXOC3L1, EXOC3L4, EXOC4, EXOC5, EXOC6, EXOC6B, EXOC7, EXOC8, EXOG, EXOSC1, EXOSC10, EXOSC2, EXOSC3, EXOSC4, EXOSC5, EXOSC6,
EXOSC7, EXOSC8, EXOSC9, EXPH5, EXT1, EXT2, EXTL1, EXTL2, EXTL3, EYA2, EYA3, EYS, EZH1, EZH2, EZR, F10, F11, F11R, F12, F13A1, F13B, F2, F2R, F2RL1, F2RL3,
F3, F5, F7, F8, FA2H, FAABTP, FAAH, FAAH2, FAAP100, FAAP20, FAAP24, FABP5, FABP6, FADD, FADS1, FADS2, FADS3, FADS6, FAF1, FAF2, FAH, FAHD1, FAHD2A, FAHD2B, FAIM,
FAM107B, FAM110A, FAM110B, FAM110C, FAM111A, FAM111B, FAM114A1, FAM114A2, FAM117A, FAM117B, FAM120A, FAM120AOS, FAM120B, FAM124A, FAM131A, FAM131B, FAM131C, FAM133B, FAM135A, FAM135B, FAM13A, FAM13B, FAM13C, FAM149A, FAM149B1,
FAM151B, FAM161A, FAM161B, FAM162A, FAM163B, FAM167A, FAM168A, FAM168B, FAM169A, FAM171A1, FAM171A2, FAM171B, FAM174A, FAM174B, FAM174C, FAM177A1, FAM177B, FAM178B, FAM182B, FAM184A, FAM185A, FAM186A, FAM187A, FAM193A, FAM193B,
FAM194C, FAM199X, FAM204A, FAM209A, FAM20A, FAM20B, FAM20C, FAM216A, FAM217A, FAM217B, FAM219A, FAM219B, FAM220A, FAM222A, FAM222B, FAM227A, FAM227B, FAM228B, FAM229B, FAM234A, FAM234B, FAM237A, FAM240A, FAM241B, FAM24B,
FAM32A, FAM3A, FAM3B, FAM3C, FAM43A, FAM43B, FAM47E, FAM50A, FAM50B, FAM53A, FAM53B, FAM53C, FAM76A, FAM76B, FAM78A, FAM78B, FAM81A, FAM86B1, FAM86B2, FAM86C1P, FAM89A, FAM8A1, FAM90A1, FAM91A1, FAN1,
FANCA, FANCC, FANCD2, FANCD2OS, FANCE, FANCF, FANCG, FANCI, FANCL, FANCM, FANK1, FAP, FAR1, FAR2, FARP1, FARP2, FARS2, FARSA, FARSB, FAS, FASLG, FASN, FASTK, FASTKD1, FASTKD2,
FASTKD3, FASTKD4, FASTKD5, FAT1, FAT3, FAT4, FATE1, FAU, FAXC, FAXDC2, FBF1, FBH1, FBL, FBLIM1, FBLL1, FBLN1, FBLN2, FBLN7, FBN1, FBN3, FBRS, FBRSL1, FBXL12, FBXL13, FBXL14,
FBXL15, FBXL16, FBXL17, FBXL18, FBXL19, FBXL2, FBXL20, FBXL22, FBXL3, FBXL4, FBXL5, FBXL6, FBXL7, FBXL8, FBXL9P, FBXO10, FBXO11, FBXO15, FBXO16, FBXO17, FBXO2, FBXO21, FBXO22, FBXO24, FBXO25,
FBXO27, FBXO28, FBXO3, FBXO30, FBXO31, FBXO32, FBXO33, FBXO34, FBXO36, FBXO38, FBXO4, FBXO41, FBXO42, FBXO43, FBXO44, FBXO45, FBXO46, FBXO48, FBXO5, FBXO6, FBXO7, FBXO9, FBXW11, FBXW2, FBXW4,
FBXW5, FBXW7, FBXW8, FBXW9, FCF1, FCGRT, FCHO1, FCHO2, FCHSD1, FCHSD2, FCMR, FCRL4, FCRLA, FCSK, FDFT1, FDPS, FDX2, FDXACB1, FDXR, FECH, FEM1A, FEM1B, FEM1C, FEN1, FER,
FERMT1, FERMT2, FERMT3, FERRY3, FES, FEV, FEZ1, FEZ2, FEZF1, FFAR3, FGA, FGD2, FGD3, FGD4, FGD6, FGF1, FGF12, FGF13, FGF14, FGF18, FGF2, FGF20, FGF21, FGF22, FGF7,
FGF8, FGF9, FGFR1, FGFR1OP2, FGFR2, FGFR3, FGFR4, FGFRL1, FGG, FGGY, FGL1, FH, FHAD1, FHDC1, FHIP1B, FHIP2A, FHIP2B, FHIT, FHL1, FHL2, FHL3, FHOD1, FHOD3, FIBCD1, FIBP,
FICD, FIG4, FIGN, FIGNL1, FILIP1, FILIP1L, FIMP1, FIP1L1, FIRRM, FIS1, FITM1, FITM2, FIZ1, FJX1, FKBP10, FKBP14, FKBP15, FKBP1A, FKBP1B, FKBP2, FKBP3, FKBP4, FKBP5, FKBP7, FKBP8,
FKBP9, FKBPL, FKRP, FKSG49, FKSG59, FKTN, FLACC1, FLAD1, FLCN, FLII, FLNA, FLNB, FLOT1, FLOT2, FLRT3, FLT1, FLT3, FLT3LG, FLT4, FLVCR1, FLVCR2, FLYWCH1, FLYWCH2, FMC1, FMN1,
FMN2, FMNL1, FMNL2, FMNL3, FMO1, FMO2, FMO4, FMO5, FN1, FN3K, FN3KRP, FNBP1, FNBP1L, FNBP4, FNDC1, FNDC10, FNDC11, FNDC3A, FNDC3B, FNDC4, FNDC5, FNDC7, FNIP1, FNIP2, FNTA,
FNTB, FOCAD, FOLH1, FOS, FOSB, FOSL1, FOSL2, FOXA1, FOXA2, FOXA3, FOXC1, FOXC2, FOXD1, FOXD3, FOXF1, FOXH1, FOXJ1, FOXJ2, FOXJ3, FOXK1, FOXK2, FOXL1, FOXL2NB, FOXL3, FOXM1,
FOXN2, FOXN3, FOXN4, FOXO1, FOXO3, FOXO4, FOXO6, FOXP1, FOXP2, FOXP4, FOXQ1, FOXRED1, FOXRED2, FPGS, FPGT, FPR1, FRA10AC1, FRAS1, FRAT1, FRAT2, FREM1, FREM2, FRG1, FRK, FRMD3,
FRMD4A, FRMD4B, FRMD5, FRMD6, FRMD8, FRMPD1, FRRS1, FRRS1L, FRS2, FRS3, FRY, FRYL, FSAF1, FSBP, FSCN1, FSCN2, FSD1, FSD1L, FSIP1, FSIP2, FST, FSTL1, FSTL3, FSTL4, FSTL5,
FTCD, FTCDNL1, FTH1, FTL, FTO, FTSJ1, FTSJ3, FUBP1, FUBP3, FUCA1, FUCA2, FUNDC1, FUNDC2, FUOM, FURIN, FUS, FUT1, FUT2, FUT3, FUT4, FUT5, FUT6, FUT8, FUT9, FUZ,
FXN, FXR1, FXR2, FXYD2, FXYD3, FXYD5, FXYD6, FXYD7, FYB1, FYB2, FYN, FYRD1, FYTTD1, FZD1, FZD2, FZD3, FZD4, FZD5, FZD6, FZD7, FZD9, FZR1, G2E3, G3BP1, G3BP2,
G6PC1, G6PC3, G6PD, GAA, GAB1, GAB2, GAB3, GABARAP, GABARAPL1, GABARAPL2, GABBR1, GABBR2, GABPA, GABPB1, GABPB2, GABRA5, GABRB3, GABRD, GABRE, GABRG2, GABRG3, GABRP, GABRR1, GAD1, GADD45A,
GADD45B, GADD45G, GADD45GIP1, GADL1, GAK, GAL, GAL3ST1, GALC, GALE, GALK1, GALK2, GALM, GALNS, GALNT1, GALNT10, GALNT11, GALNT12, GALNT14, GALNT17, GALNT18, GALNT2, GALNT3, GALNT4, GALNT6, GALNT7,
GALNT8, GALP, GALT, GAMT, GAN, GANAB, GANC, GAPDH, GAPDHS, GAPVD1, GAR1, GAREM1, GARIN1B, GARIN2, GARIN5A, GARIN5B, GARNL3, GARRE1, GARS1, GART, GAS1, GAS2, GAS2L1, GAS2L2, GAS2L3,
GAS6, GAS7, GASK1A, GASK1B, GAST, GATA3, GATA4, GATA6, GATAD1, GATAD2A, GATAD2B, GATB, GATC, GATD1, GATD3B, GATM, GBA1, GBA2, GBE1, GBF1, GBP1, GBP2, GBP5, GBX1, GBX2,
GCA, GCAT, GCC1, GCC2, GCDH, GCFC2, GCGR, GCH1, GCHFR, GCLC, GCLM, GCN1, GCNT1, GCNT2, GCNT3, GDA, GDAP1, GDAP2, GDE1, GDF11, GDF15, GDF5, GDF6, GDF9, GDI1,
GDI2, GDNF, GDPD1, GDPD2, GDPD3, GDPD5, GDPGP1, GEMIN2, GEMIN4, GEMIN5, GEMIN6, GEMIN7, GEMIN8, GEN1, GET1, GET3, GET4, GFAP, GFER, GFI1, GFI1B, GFM1, GFM2, GFOD1, GFOD2,
GFPT1, GFPT2, GFRA1, GFRA2, GFRAL, GFUS, GGA1, GGA2, GGA3, GGACT, GGCT, GGCX, GGH, GGN, GGNBP2, GGPS1, GGT1, GGT5, GGT6, GGT7, GH1, GH2, GHDC, GHR, GHRHR,
GHRL, GID4, GID8, GIGYF2, GIMAP2, GIMAP8, GIN1, GINM1, GINS1, GINS2, GINS3, GINS4, GIPC1, GIPC2, GIPR, GIT1, GIT2, GJA3, GJA5, GJB1, GJB2, GJB6, GJC1, GJC2, GJC3,
GJD2, GJD4, GK, GK5, GKAP1, GLA, GLB1, GLB1L, GLB1L2, GLB1L3, GLCCI1, GLCE, GLDC, GLE1, GLG1, GLI1, GLI2, GLI3, GLI4, GLIPR1, GLIPR1L1, GLIPR2, GLIS2, GLIS3, GLMN,
GLMP, GLO1, GLOD4, GLOD5, GLP2R, GLRA1, GLRA2, GLRA3, GLRB, GLRX, GLRX2, GLRX3, GLRX5, GLS, GLS2, GLT8D1, GLT8D2, GLTP, GLTPD2, GLUD1, GLUD2, GLUL, GLYATL1, GLYATL2, GLYCTK,
GLYR1, GM2A, GMCL1, GMDS, GMEB1, GMEB2, GMFB, GMFG, GMIP, GMNC, GMNN, GMPPA, GMPPB, GMPR, GMPR2, GMPS, GNA11, GNA12, GNA13, GNAI1, GNAI2, GNAI3, GNAL, GNAO1, GNAQ,
GNAS, GNAT1, GNAT2, GNAT3, GNAZ, GNB1, GNB1L, GNB2, GNB4, GNB5, GNG10, GNG12, GNG4, GNG5, GNG7, GNG8, GNL1, GNL2, GNL3, GNL3L, GNMT, GNPAT, GNPDA1, GNPDA2, GNPNAT1,
GNPTAB, GNPTG, GNS, GOLGA1, GOLGA2, GOLGA3, GOLGA4, GOLGA5, GOLGA7, GOLGA7B, GOLGA8A, GOLGA8B, GOLGB1, GOLIM4, GOLM1, GOLM2, GOLPH3, GOLPH3L, GOLT1A, GOLT1B, GON4L, GON7, GORAB, GORASP1, GORASP2,
GOSR1, GOSR2, GOT1, GOT2, GP1BB, GP2, GPA33, GPAA1, GPALPP1, GPAM, GPANK1, GPAT3, GPAT4, GPATCH11, GPATCH2, GPATCH2L, GPATCH3, GPATCH4, GPATCH8, GPBAR1, GPBP1, GPBP1L1, GPC1, GPC2, GPC4,
GPC6, GPCPD1, GPD1, GPD1L, GPD2, GPER1, GPHN, GPHRA, GPHRB, GPI, GPKOW, GPLD1, GPM6B, GPN1, GPN2, GPN3, GPNMB, GPR107, GPR108, GPR137, GPR137B, GPR137C, GPR146, GPR148, GPR155,
GPR156, GPR157, GPR158, GPR160, GPR161, GPR162, GPR17, GPR171, GPR176, GPR19, GPR20, GPR21, GPR3, GPR35, GPR37, GPR37L1, GPR39, GPR55, GPR6, GPR61, GPR63, GPR85, GPR87, GPRASP2, GPRASP3,
GPRC5A, GPRC5B, GPRC5C, GPRIN1, GPRIN2, GPS1, GPS2, GPSM1, GPSM2, GPSM3, GPT, GPT2, GPX1, GPX2, GPX3, GPX4, GPX8, GRAMD1A, GRAMD1B, GRAMD1C, GRAMD2B, GRAMD4, GRB10, GRB14, GRB2,
GRB7, GREB1, GREB1L, GREM1, GRHL1, GRHL2, GRHL3, GRHPR, GRIA2, GRIFIN, GRIK2, GRIK4, GRIN1, GRIN2A, GRIN2C, GRIN2D, GRIN3B, GRINA, GRK2, GRK3, GRK4, GRK5, GRK6, GRM1, GRM2,
GRM4, GRM5, GRM7, GRM8, GRN, GRPEL1, GRPEL2, GRPR, GRSF1, GRTP1, GRWD1, GSAP, GSDMA, GSDMB, GSDMC, GSDMD, GSDME, GSE1, GSG1L, GSK3A, GSK3B, GSKIP, GSN, GSPT1, GSR,
GSS, GSTA1, GSTA2, GSTA4, GSTA5, GSTCD, GSTK1, GSTM2, GSTM3, GSTM4, GSTO1, GSTO2, GSTP1, GSTZ1, GSX1, GTF2A1, GTF2A2, GTF2B, GTF2E1, GTF2E2, GTF2F1, GTF2F2, GTF2H1, GTF2H2C, GTF2H3,
GTF2H4, GTF2H5, GTF2I, GTF2IRD1, GTF3A, GTF3C1, GTF3C2, GTF3C3, GTF3C4, GTF3C5, GTF3C6, GTPBP1, GTPBP10, GTPBP2, GTPBP3, GTPBP4, GTPBP6, GTPBP8, GTSE1, GUCA1A, GUCA2A, GUCD1, GUCY1A2, GUF1, GUK1,
GULP1, GUSB, GVQW3, GXYLT1, GXYLT2, GYG1, GYG2, GYS1, GZF1, H1-0, H1-1, H1-10, H1-2, H1-3, H1-4, H1-5, H2AC11, H2AC12, H2AC14, H2AC18, H2AC20, H2AC21, H2AC25, H2AC4, H2AC6,
H2AC7, H2AJ, H2AX, H2AZ1, H2AZ2, H2BC11, H2BC12, H2BC13, H2BC14, H2BC15, H2BC17, H2BC18, H2BC21, H2BC26, H2BC3, H2BC4, H2BC5, H2BC9, H3-3A, H3C1, H3C15, H4C1, H6PD, HAAO, HABP4,
HACD1, HACD2, HACD3, HACE1, HACL1, HACL2, HADH, HADHA, HADHB, HAGH, HAGHL, HAL, HAMP, HAND2, HAP1, HAPLN1, HAPLN2, HAPLN3, HAPSTR1, HARBI1, HARS1, HARS2, HAS2, HAS3, HASPIN,
HAT1, HAUS1, HAUS2, HAUS3, HAUS4, HAUS5, HAUS6, HAUS7, HAUS8, HAVCR1, HAVCR2, HAX1, HBEGF, HBM, HBP1, HBS1L, HCAR3, HCCS, HCFC1, HCFC1R1, HCFC2, HCN1, HCN3, HCN4, HCRTR1,
HCRTR2, HCST, HDAC1, HDAC10, HDAC11, HDAC2, HDAC3, HDAC4, HDAC5, HDAC6, HDAC7, HDAC8, HDAC9, HDC, HDDC2, HDDC3, HDGF, HDGFL3, HDHD2, HDHD3, HDHD5, HDIP1, HDLBP, HEATR1, HEATR3,
HEATR4, HEATR5A, HEATR5B, HEBP1, HEBP2, HECA, HECTD1, HECTD2, HECTD3, HECTD4, HECW1, HECW2, HEG1, HELB, HELLS, HELQ, HELZ, HELZ2, HEMK1, HEMK2, HENMT1, HEPACAM2, HERC1, HERC3, HERC4,
HERC5, HERC6, HERPUD1, HERPUD2, HES1, HES2, HES4, HES6, HESX1, HEXA, HEXB, HEXD, HEXIM1, HEXIM2, HEY1, HEY2, HEYL, HFM1, HGD, HGF, HGFAC, HGH1, HGS, HGSNAT, HHAT,
HHATL, HHEX, HHIP, HHIPL2, HIBADH, HIBCH, HIC1, HIC2, HID1, HIF1A, HIF1AN, HIGD1A, HIGD1B, HIGD2A, HIGD2B, HIKESHI, HILPDA, HINFP, HINT1, HINT2, HINT3, HIP1, HIP1R, HIPK1, HIPK2,
HIPK3, HIPK4, HIRA, HIRIP3, HIVEP1, HIVEP3, HJURP, HJV, HK1, HK2, HKDC1, HLA-B, HLA-C, HLA-DMA, HLA-DOA, HLA-DOB, HLA-F, HLCS, HLF, HLTF, HLX, HM13, HMBOX1, HMBS, HMCES,
HMCN1, HMCN2, HMG20A, HMG20B, HMGA1, HMGA2, HMGB1, HMGB2, HMGB3, HMGCL, HMGCLL1, HMGCR, HMGCS1, HMGCS2, HMGN1, HMGN2, HMGN3, HMGN4, HMGN5, HMGXB3, HMGXB4, HMMR, HMOX1, HMOX2, HMSD,
HMX3, HNF1A, HNF1B, HNF4A, HNF4G, HNMT, HNRNPA0, HNRNPA1, HNRNPA2B1, HNRNPA3, HNRNPAB, HNRNPC, HNRNPD, HNRNPDL, HNRNPF, HNRNPH1, HNRNPH2, HNRNPH3, HNRNPK, HNRNPL, HNRNPLL, HNRNPM, HNRNPR, HNRNPU, HNRNPUL1,
HNRNPUL2, HNRNPUL2-BSCL2, HOATZ, HOGA1, HOMER1, HOMER2, HOMER3, HOMEZ, HOOK1, HOOK2, HOOK3, HOPX, HORMAD1, HORMAD2, HOXA1, HOXA13, HOXA4, HOXA5, HOXA6, HOXA9, HOXB3, HOXB5, HOXB6, HOXB7, HOXB9,
HOXC10, HOXC13, HOXC4, HOXC5, HOXC6, HOXC9, HOXD10, HOXD13, HOXD8, HP, HP1BP3, HPCA, HPCAL1, HPD, HPF1, HPN, HPR, HPRT1, HPS1, HPS3, HPS4, HPS5, HPS6, HPSE, HPX,
HR, HRAS, HRC, HRCT1, HRG, HRH1, HRH3, HRK, HROB, HS1BP3, HS2ST1, HS3ST1, HS3ST2, HS3ST3B1, HS3ST4, HS3ST5, HS6ST1, HS6ST3, HSBP1L1, HSCB, HSD11B1, HSD11B1L, HSD17B11, HSD17B12, HSD17B14,
HSD17B2, HSD17B4, HSD17B6, HSD17B7, HSD17B8, HSD3B7, HSDL1, HSDL2, HSF1, HSF2, HSF2BP, HSF4, HSH2D, HSP90AA1, HSP90AB1, HSP90B1, HSPA12A, HSPA13, HSPA14, HSPA1A, HSPA1B, HSPA1L, HSPA2, HSPA4, HSPA4L,
HSPA5, HSPA6, HSPA8, HSPA9, HSPB1, HSPB2, HSPB2-C11orf52, HSPB6, HSPB7, HSPB8, HSPB9, HSPBAP1, HSPBP1, HSPD1, HSPE1, HSPE1-MOB4, HSPG2, HSPH1, HTATSF1, HTD2, HTR1A, HTR1B, HTR1E, HTR3D, HTR4,
HTR5A, HTR6, HTRA1, HTRA2, HTT, HUNK, HUS1, HUWE1, HVCN1, HYAL1, HYAL2, HYAL3, HYAL4, HYCC1, HYCC2, HYI, HYKK, HYLS1, HYOU1, HYPK, IAH1, IARS1, IARS2, IBA57, IBTK,
ICA1, ICA1L, ICAM1, ICAM3, ICAM5, ICE1, ICE2, ICMT, ID1, ID2, ID3, ID4, IDE, IDH1, IDH2, IDH3A, IDH3B, IDH3G, IDI1, IDNK, IDO1, IDS, IDUA, IER2, IER3,
IER3IP1, IER5, IER5L, IFFO1, IFFO2, IFI16, IFI27L1, IFI30, IFI35, IFI44, IFI6, IFIH1, IFIT2, IFIT3, IFITM10, IFITM2, IFITM3, IFNA2, IFNAR1, IFNAR2, IFNGR1, IFNGR2, IFNL1, IFNL3, IFNLR1,
IFRD1, IFRD2, IFT122, IFT140, IFT172, IFT20, IFT22, IFT25, IFT38, IFT43, IFT46, IFT52, IFT54, IFT56, IFT57, IFT70A, IFT70B, IFT74, IFT80, IFT81, IFT88, IFTAP, IGBP1, IGDCC3, IGDCC4,
IGF1R, IGF2, IGF2BP1, IGF2BP2, IGF2BP3, IGF2R, IGFBP1, IGFBP2, IGFBP3, IGFBP4, IGFBP5, IGFBP6, IGFBP7, IGFBPL1, IGFL4, IGFLR1, IGHE, IGHMBP2, IGHV1OR21-1, IGKV2D-40, IGLL1, IGLV1-36, IGLV1-40, IGLV1-44, IGLV1-47,
IGLV1-51, IGLV11-55, IGLV3-19, IGLV3-21, IGLV3-32, IGLV4-69, IGLV6-57, IGLV7-43, IGLV9-49, IGSF11, IGSF23, IGSF3, IGSF9, IK, IKBIP, IKBKB, IKBKE, IKBKG, IKZF1, IKZF2, IKZF3, IKZF4, IKZF5, IL10RA, IL10RB,
IL11, IL11RA, IL12A, IL12B, IL12RB1, IL13RA1, IL13RA2, IL15, IL15RA, IL16, IL17B, IL17D, IL17RA, IL17RB, IL17RC, IL17RD, IL17RE, IL17REL, IL18R1, IL1B, IL1R1, IL1R2, IL1RAP, IL1RN, IL20,
IL20RA, IL20RB, IL21R, IL23A, IL31RA, IL32, IL33, IL33R, IL34, IL36RN, IL40, IL4I1, IL4R, IL5, IL5RA, IL6, IL6R, IL6ST, IL7, IL7R, IL9R, ILDR2, ILF2, ILF3, ILK,
ILKAP, ILRUN, IMMP1L, IMMP2L, IMMT, IMP3, IMP4, IMPA1, IMPA2, IMPACT, IMPDH1, IMPDH2, IMPG1, INA, INAFM1, INAFM2, INAVA, INCA1, INCENP, INF2, ING1, ING2, ING3, ING4, ING5,
INHA, INHBA, INHBE, INIP, INKA1, INKA2, INO80, INO80B, INO80B-WBP1, INO80C, INO80D, INO80E, INPP1, INPP4A, INPP4B, INPP5A, INPP5B, INPP5D, INPP5E, INPP5J, INPP5K, INPPL1, INSIG1, INSIG2, INSL6,
INSM1, INSM2, INSR, INSYN1, INSYN2A, INSYN2B, INTS1, INTS10, INTS11, INTS12, INTS13, INTS14, INTS15, INTS2, INTS3, INTS4, INTS5, INTS6, INTS7, INTS8, INTS9, INTU, IP6K1, IP6K2, IPCEF1,
IPMK, IPO11, IPO13, IPO4, IPO5, IPO7, IPO8, IPO9, IPPK, IQANK1, IQCB1, IQCC, IQCE, IQCF3, IQCH, IQCK, IQCN, IQGAP1, IQGAP2, IQGAP3, IQSEC1, IQSEC3, IQUB, IRAG1, IRAG2,
IRAK1, IRAK1BP1, IRAK2, IRAK4, IREB2, IRF1, IRF2, IRF2BP1, IRF2BP2, IRF2BPL, IRF3, IRF5, IRF6, IRF7, IRF8, IRF9, IRGQ, IRS1, IRS2, IRX2, IRX2-DT, IRX3, IRX4, IRX5, ISCA1,
ISCA2, ISCU, ISG15, ISG20, ISG20L2, ISL1, ISL2, ISLR, ISLR2, ISM1, ISM2, ISOC1, ISOC2, IST1, ISY1, ISYNA1, ITCH, ITFG1, ITFG2, ITGA1, ITGA10, ITGA11, ITGA2, ITGA2B, ITGA3,
ITGA4, ITGA5, ITGA6, ITGA7, ITGA8, ITGA9, ITGAE, ITGAL, ITGAV, ITGAX, ITGB1, ITGB1BP1, ITGB1BP2, ITGB2, ITGB3, ITGB3BP, ITGB4, ITGB5, ITGB7, ITGB8, ITIH1, ITIH2, ITIH3, ITIH4, ITLN1,
ITM2A, ITM2C, ITPA, ITPK1, ITPKA, ITPKB, ITPKC, ITPR1, ITPR2, ITPR3, ITPRID1, ITPRID2, ITPRIP, ITPRIPL2, ITSN1, ITSN2, IVD, IVNS1ABP, IWS1, IYD, IZUMO1, IZUMO4, JADE1, JADE2, JADE3,
JAG1, JAG2, JAGN1, JAK1, JAK2, JAK3, JAKMIP3, JAM2, JAM3, JARID2, JAZF1, JCAD, JDP2, JHY, JKAMP, JMJD1C, JMJD4, JMJD6, JMJD7, JMJD8, JMY, JOSD1, JOSD2, JPH2, JPH3,
JPT1, JPT2, JRK, JRKL, JSRP1, JTB, JUN, JUNB, JUND, JUP, KALRN, KANK1, KANK2, KANK3, KANK4, KANSL1, KANSL1L, KANSL2, KANSL3, KANTR, KARS1, KASH5, KAT14, KAT2A, KAT2B,
KAT5, KAT6A, KAT6B, KAT7, KAT8, KATNA1, KATNAL1, KATNAL2, KATNB1, KATNBL1, KATNIP, KAZALD1, KAZN, KBTBD11, KBTBD12, KBTBD2, KBTBD3, KBTBD4, KBTBD6, KBTBD7, KBTBD8, KCMF1, KCNA2, KCNA6, KCNAB2,
KCNB1, KCNB2, KCNC1, KCNC3, KCNC4, KCND1, KCND3, KCNG1, KCNG3, KCNH1, KCNH3, KCNH4, KCNH5, KCNH6, KCNIP1, KCNIP2, KCNIP3, KCNIP4, KCNJ11, KCNJ13, KCNJ16, KCNJ2, KCNJ3, KCNJ4, KCNJ5,
KCNJ5-AS1, KCNJ6, KCNK1, KCNK12, KCNK13, KCNK2, KCNK5, KCNK7, KCNMA1, KCNMB2, KCNMB3, KCNMB4, KCNN1, KCNN2, KCNN3, KCNN4, KCNQ1, KCNQ2, KCNQ4, KCNS1, KCNS2, KCNT1, KCNT2, KCP, KCTD1,
KCTD10, KCTD11, KCTD12, KCTD13, KCTD14, KCTD15, KCTD16, KCTD17, KCTD18, KCTD19, KCTD2, KCTD20, KCTD21, KCTD3, KCTD5, KCTD6, KCTD7, KCTD8, KCTD9, KDELR1, KDELR2, KDELR3, KDF1, KDM1A, KDM1B,
KDM2A, KDM2B, KDM3A, KDM3B, KDM4A, KDM4B, KDM4C, KDM4D, KDM5A, KDM5B, KDM5C, KDM5D, KDM6A, KDM6B, KDM7A, KDM8, KDR, KDSR, KEAP1, KGD4, KHDC1, KHDC4, KHDRBS1, KHDRBS3, KHK,
KHNYN, KHSRP, KIAA0040, KIAA0232, KIAA0319, KIAA0319L, KIAA0408, KIAA0513, KIAA0586, KIAA0753, KIAA0825, KIAA0930, KIAA1143, KIAA1191, KIAA1217, KIAA1328, KIAA1549, KIAA1586, KIAA1614, KIAA1671, KIAA1755, KIAA1958, KIAA2012, KIAA2013, KICS2,
KIDINS220, KIF11, KIF12, KIF13A, KIF13B, KIF14, KIF15, KIF16B, KIF17, KIF18A, KIF18B, KIF1B, KIF1C, KIF20A, KIF20B, KIF21A, KIF21B, KIF22, KIF23, KIF25, KIF26A, KIF26B, KIF27, KIF2A, KIF2C,
KIF3A, KIF3B, KIF3C, KIF4A, KIF5A, KIF5B, KIF6, KIF7, KIF9, KIFAP3, KIFBP, KIFC1, KIFC2, KIFC3, KIN, KIRREL1, KIRREL2, KIRREL3, KISS1R, KITLG, KIZ, KLB, KLC1, KLC2, KLC3,
KLC4, KLF10, KLF11, KLF13, KLF14, KLF15, KLF16, KLF2, KLF3, KLF4, KLF5, KLF6, KLF7, KLHDC1, KLHDC10, KLHDC2, KLHDC3, KLHDC4, KLHDC7A, KLHDC8A, KLHDC8B, KLHL10, KLHL11, KLHL12, KLHL13,
KLHL17, KLHL18, KLHL2, KLHL20, KLHL21, KLHL22, KLHL23, KLHL24, KLHL25, KLHL26, KLHL27, KLHL28, KLHL29, KLHL30, KLHL31, KLHL32, KLHL35, KLHL36, KLHL38, KLHL42, KLHL5, KLHL7, KLHL8, KLHL9, KLK10,
KLK2, KLK4, KLK5, KLK6, KLKB1, KLLN, KLRC2, KLRG1, KLRG2, KLRK1, KMO, KMT2A, KMT2B, KMT2C, KMT2D, KMT2E, KMT5A, KMT5B, KMT5C, KNG1, KNL1, KNOP1, KNSTRN, KNTC1, KPNA1,
KPNA2, KPNA3, KPNA4, KPNA5, KPNA6, KPNA7, KPNB1, KPTN, KRABD2, KRABD3, KRABD4, KRABD5, KRAS, KRCC1, KREMEN1, KRI1, KRIT1, KRR1, KRT10, KRT10-AS1, KRT15, KRT16, KRT17, KRT18, KRT19,
KRT2, KRT23, KRT24, KRT32, KRT33B, KRT40, KRT6A, KRT6B, KRT7, KRT8, KRT80, KRTAP10-3, KRTAP10-6, KRTAP12-2, KRTAP12-3, KRTAP2-1, KRTAP2-3, KRTAP2-4, KRTAP27-1, KRTAP3-1, KRTAP3-3, KRTAP4-7, KRTAP4-8, KRTAP5-10, KRTAP5-5,
KRTAP5-7, KRTAP9-6, KRTCAP2, KRTCAP3, KRTDAP, KSR1, KSR2, KTI12, KTN1, KXD1, KYAT1, KYAT3, KYNU, L1CAM, L2HGDH, L3HYPDH, L3MBTL1, L3MBTL2, L3MBTL3, LACC1, LACTB, LACTB2, LACTBL1, LAD1, LAMA1,
LAMA3, LAMA4, LAMA5, LAMB1, LAMB2, LAMB3, LAMB4, LAMC1, LAMC2, LAMC3, LAMP1, LAMP2, LAMTOR1, LAMTOR2, LAMTOR3, LAMTOR4, LAMTOR5, LANCL1, LANCL2, LAP3, LAPTM4A, LAPTM4B, LARGE1, LARGE2, LARP1,
LARP1B, LARP4, LARP4B, LARP6, LARP7, LARS1, LARS2, LAS1L, LASP1, LAT2, LATS1, LATS2, LBH, LBHD1, LBHD2, LBP, LBR, LBX2, LCA5, LCA5L, LCAT, LCE1F, LCE2A, LCK, LCLAT1,
LCMT2, LCN10, LCN12, LCN15, LCN2, LCN8, LCN9, LCOR, LCORL, LCP1, LDAF1, LDAH, LDB1, LDHA, LDHAL6B, LDHB, LDHD, LDLR, LDLRAD3, LDLRAD4, LDLRAP1, LDOC1, LEAP2, LEF1, LEFTY1,
LEKR1, LEMD1, LEMD2, LEMD3, LENG1, LENG8, LEO1, LEPR, LEPROT, LEPROTL1, LETM1, LETM2, LETMD1, LFNG, LGALS1, LGALS2, LGALS3BP, LGALS4, LGALS8, LGALS9C, LGALSL, LGI4, LGMN, LGR4, LGR5,
LGR6, LHFPL1, LHFPL2, LHFPL4, LHFPL5, LHFPL6, LHPP, LHX2, LHX4, LHX5, LHX6, LHX9, LIAS, LIAT1, LIF, LIFR, LIG1, LIG3, LIG4, LIMA1, LIMCH1, LIMD1, LIME1, LIMK1, LIMK2,
LIMS1, LIMS2, LIN28B, LIN37, LIN52, LIN54, LIN7B, LIN7C, LIN9, LINC02961, LINGO1, LINS1, LIPA, LIPC, LIPE, LIPH, LIPT1, LIPT2, LITAF, LITAFD, LIX1L, LLGL1, LLGL2, LLPH, LMAN1,
LMAN1L, LMAN2, LMAN2L, LMBR1, LMBR1L, LMBRD1, LMBRD2, LMCD1, LMF1, LMF2, LMLN, LMNA, LMNB1, LMNB2, LMNTD1, LMNTD2, LMO1, LMO2, LMO3, LMO4, LMO7, LMO7DN, LMTK1, LMTK2, LMTK3,
LMX1B, LNP1, LNPEP, LNPK, LNX2, LOC102724560, LOC114841037, LOC440313, LOC441493, LOC645967, LOC730098, LONP1, LONP2, LONRF1, LONRF3, LOX, LOXHD1, LOXL2, LOXL3, LOXL4, LPAR1, LPAR2, LPAR6, LPCAT1, LPCAT2,
LPCAT3, LPCAT4, LPGAT1, LPIN1, LPIN2, LPIN3, LPP, LPXN, LRAT, LRATD2, LRBA, LRCH1, LRCH3, LRCH4, LRFN2, LRFN3, LRFN4, LRFN5, LRG1, LRGUK, LRIF1, LRIG1, LRIG2, LRIG3, LRMDA,
LRP1, LRP10, LRP11, LRP12, LRP1B, LRP2, LRP2BP, LRP3, LRP4, LRP5, LRP5L, LRP6, LRP8, LRPAP1, LRPPRC, LRR1, LRRC1, LRRC10B, LRRC14, LRRC15, LRRC17, LRRC20, LRRC23, LRRC24, LRRC26,
LRRC28, LRRC3, LRRC32, LRRC36, LRRC37A3, LRRC37B, LRRC40, LRRC41, LRRC42, LRRC43, LRRC45, LRRC46, LRRC47, LRRC49, LRRC4C, LRRC56, LRRC57, LRRC58, LRRC59, LRRC61, LRRC63, LRRC69, LRRC70, LRRC71, LRRC74B,
LRRC75A, LRRC75B, LRRC8A, LRRC8B, LRRC8C, LRRC8D, LRRC8E, LRRC9, LRRCC1, LRRD1, LRRFIP1, LRRFIP2, LRRIQ1, LRRIQ3, LRRK1, LRRN2, LRRN4, LRRTM1, LRRTM3, LRSAM1, LRTOMT, LRWD1, LSAMP, LSG1, LSM1,
LSM10, LSM11, LSM14A, LSM14B, LSM2, LSM3, LSM4, LSM5, LSM6, LSM7, LSM8, LSMEM2, LSP1, LSR, LSS, LTA4H, LTAP1, LTB4R2, LTBP1, LTBP2, LTBP3, LTBP4, LTBR, LTC4S, LTF,
LTK, LTN1, LTO1, LTV1, LUC7L, LUC7L2, LUC7L3, LURAP1, LURAP1L, LUZP1, LUZP2, LXN, LY6E, LY6G5C, LY6G6D, LY6G6E, LY6K, LY96, LYAR, LYG2, LYN, LYNX1, LYPD1, LYPD3, LYPD4,
LYPD5, LYPD6, LYPD6B, LYPLA1, LYPLA2, LYPLAL1, LYRM1, LYRM2, LYRM4, LYRM9, LYSET, LYSMD1, LYSMD2, LYSMD3, LYSMD4, LYST, LYVE1, LYZ, LZIC, LZTFL1, LZTR1, LZTS2, LZTS3, M6PR, MAB21L3,
MAB21L4, MACC1, MACF1, MACIR, MACO1, MACROD1, MACROD2, MACROH2A1, MACROH2A2, MAD1L1, MAD2L1, MAD2L1BP, MAD2L2, MADCAM1, MADD, MAEA, MAEL, MAF, MAF1, MAFA, MAFB, MAFF, MAFG, MAFK, MAG,
MAGEC3, MAGED2, MAGEF1, MAGEH1, MAGI1, MAGI2, MAGI3, MAGIX, MAGOH, MAGOHB, MAGT1, MAIP1, MAJIN, MAK, MAK16, MAL2, MALL, MALRD1, MALSU1, MALT1, MAMDC2, MAMDC4, MAML1, MAML2, MAML3,
MAMLD1, MAMSTR, MAN1A1, MAN1A2, MAN1B1, MAN1C1, MAN2A1, MAN2A2, MAN2B1, MAN2B2, MAN2C1, MANBA, MANBAL, MANEA, MANEAL, MANF, MANSC1, MANSC4, MAOA, MAOB, MAP1A, MAP1B, MAP1LC3A, MAP1LC3B, MAP1S,
MAP2, MAP2K1, MAP2K2, MAP2K3, MAP2K4, MAP2K5, MAP2K6, MAP2K7, MAP3K1, MAP3K10, MAP3K11, MAP3K12, MAP3K13, MAP3K14, MAP3K15, MAP3K2, MAP3K20, MAP3K21, MAP3K3, MAP3K4, MAP3K5, MAP3K6, MAP3K7, MAP3K7CL, MAP3K8,
MAP3K9, MAP4, MAP4K1, MAP4K2, MAP4K3, MAP4K4, MAP4K5, MAP6, MAP6D1, MAP7D1, MAP7D2, MAP7D3, MAPDA, MAPK1, MAPK10, MAPK11, MAPK13, MAPK14, MAPK1IP1L, MAPK3, MAPK4, MAPK6, MAPK7, MAPK8, MAPK8IP1,
MAPK8IP2, MAPK8IP3, MAPK9, MAPKAP1, MAPKAPK2, MAPKAPK3, MAPKAPK5, MAPKBP1, MAPRE1, MAPRE2, MAPT, MARCHF1, MARCHF10, MARCHF11, MARCHF2, MARCHF3, MARCHF4, MARCHF5, MARCHF6, MARCHF7, MARCHF8, MARCHF9, MARCKS, MARCKSL1, MARF1,
MARK1, MARK2, MARK3, MARK4, MARS1, MARS2, MARVELD2, MARVELD3, MASP1, MASP2, MAST1, MAST2, MAST3, MAST4, MASTL, MAT1A, MAT2A, MAT2B, MATCAP1, MATCAP2, MATK, MATN1, MATN2, MATN3, MATR3,
MAU2, MAVS, MAX, MAZ, MB, MB21D2, MBD1, MBD2, MBD3, MBD3L1, MBD4, MBD5, MBD6, MBIP, MBL2, MBLAC1, MBLAC2, MBNL1, MBNL3, MBOAT1, MBOAT2, MBOAT4, MBOAT7, MBP, MBTPS1,
MBTPS2, MC1R, MC3R, MC5R, MCAM, MCAT, MCC, MCCC1, MCCC2, MCEE, MCF2, MCF2L, MCF2L2, MCFD2, MCIDAS, MCL1, MCM10, MCM2, MCM3, MCM3AP, MCM4, MCM5, MCM6, MCM7, MCM8,
MCM9, MCMBP, MCMDC2, MCOLN1, MCOLN2, MCOLN3, MCPH1, MCRIP1, MCRIP2, MCRS1, MCTP1, MCTP2, MCTS1, MCU, MCUB, MCUR1, MDC1, MDFI, MDFIC, MDGA1, MDGA2, MDH1, MDH1B, MDH2, MDK,
MDM2, MDM4, MDN1, MDP1, ME1, ME2, MEA1, MEAF6, MEAK7, MECOM, MECP2, MECR, MED1, MED10, MED11, MED12L, MED13, MED13L, MED14, MED15, MED16, MED17, MED18, MED19, MED20,
MED21, MED22, MED23, MED24, MED25, MED26, MED27, MED28, MED29, MED30, MED31, MED4, MED6, MED7, MED8, MED9, MEF2A, MEF2B, MEF2C, MEF2D, MEGF10, MEGF11, MEGF6, MEGF8, MEGF9,
MEI1, MEIG1, MEIOB, MEIOC, MEIS1, MEIS2, MEIS3, MELK, MELTF, MEMO1, MEN1, MEP1A, MEPCE, MERTK, MESD, MESP1, MESP2, MEST, MET, METAP1, METAP1D, METAP2, METRN, METRNL, METTL1,
METTL13, METTL14, METTL15, METTL16, METTL17, METTL18, METTL21A, METTL22, METTL23, METTL25, METTL25B, METTL26, METTL27, METTL2A, METTL2B, METTL3, METTL4, METTL5, METTL6, METTL8, METTL9, MEX3A, MEX3B, MEX3C, MEX3D,
MFAP1, MFAP3, MFAP3L, MFAP4, MFF, MFGE8, MFHAS1, MFN1, MFN2, MFNG, MFSD1, MFSD11, MFSD12, MFSD2A, MFSD2B, MFSD6, MFSD8, MGA, MGAM, MGAT1, MGAT2, MGAT4A, MGAT4B, MGAT4C, MGAT5,
MGAT5B, MGLL, MGME1, MGMT, MGP, MGRN1, MGST1, MGST2, MGST3, MIA, MIA2, MIA3, MIB1, MIB2, MICAL1, MICAL2, MICAL3, MICALL1, MICALL2, MICB, MICOS13, MICU1, MICU2, MICU3, MID1,
MID1IP1, MID2, MIDEAS, MIDN, MIEF1, MIEF2, MIEN1, MIER1, MIER2, MIER3, MIF, MIF4GD, MIGA1, MIGA2, MIMS1, MIMS2, MINAR1, MINDY1, MINDY2, MINDY3, MINDY4, MINK1, MIOS, MIOX, MIPEP,
MIPOL1, MIR1915HG, MIR9-1HG, MIS12, MIS18A, MIS18BP1, MISFA, MISO1, MISP3, MITD1, MITF, MIX23, MIXL1, MKI67, MKKS, MKLN1, MKNK1, MKNK2, MKRN1, MKRN2, MKRN2OS, MKRN3, MKS1, MKX, MLANA,
MLEC, MLF1, MLF2, MLH1, MLH3, MLIP, MLLT1, MLLT10, MLLT11, MLLT3, MLLT6, MLNR, MLPH, MLST8, MLX, MLXIP, MLXIPL, MLYCD, MMACHC, MMADHC, MMD, MME, MMEL1, MMP1, MMP10,
MMP11, MMP13, MMP14, MMP15, MMP16, MMP17, MMP19, MMP2, MMP20, MMP23B, MMP24OS, MMP25, MMP28, MMP7, MMP8, MMS19, MMS22L, MMUT, MN1, MNAT1, MND1, MNMIP1, MNT, MNX1, MOAP1,
MOB1A, MOB1B, MOB3A, MOB3B, MOB3C, MOB4, MOCOS, MOCS1, MOCS2, MOCS3, MOG, MOGAT2, MOGAT3, MOGS, MOK, MON1A, MON1B, MON2, MORC2, MORC4, MORF4L1, MORF4L2, MORN1, MORN2, MORN3,
MORN4, MORN5, MOSMO, MOSPD1, MOV10, MOV10L1, MOXD1, MPC1, MPC2, MPDZ, MPG, MPHOSPH10, MPHOSPH6, MPHOSPH8, MPHOSPH9, MPI, MPIG6B, MPLKIP, MPND, MPO, MPP1, MPP2, MPP3, MPP4, MPP7,
MPPE1, MPPED2, MPRIP, MPST, MPV17, MPV17L2, MPZ, MPZL1, MPZL3, MR1, MRAP2, MRAS, MRC2, MREG, MRFAP1, MRFAP1L1, MRGBP, MRGPRX1, MRI1, MRM1, MRM2, MRM3, MRNIP, MRO, MROH1,
MROH5, MROH6, MROH7, MROH8, MRPL1, MRPL10, MRPL11, MRPL12, MRPL13, MRPL14, MRPL15, MRPL16, MRPL17, MRPL18, MRPL19, MRPL2, MRPL20, MRPL21, MRPL22, MRPL24, MRPL27, MRPL28, MRPL3, MRPL30, MRPL32,
MRPL33, MRPL34, MRPL35, MRPL36, MRPL37, MRPL38, MRPL39, MRPL4, MRPL40, MRPL41, MRPL42, MRPL43, MRPL44, MRPL45, MRPL46, MRPL47, MRPL48, MRPL49, MRPL50, MRPL51, MRPL52, MRPL53, MRPL54, MRPL55, MRPL57
